# quaternary ammonium group binding

Organism: Escherichia coli K-12
Source: Gene Ontology annotations
Aspect: molecular function
Evidence codes: IPI physical interaction

Binding to a quaternary ammonium group, including glycine betaine, choline, carnitine and proline. A quaternary ammonium group is any compound that can be regarded as derived from ammonium hydroxide or an ammonium salt by replacement of all four hydrogen atoms of the NH4+ ion by organic groups.

Genes annotated directly (1):
- proX (glycine betaine ABC transporter periplasmic binding protein ProX): enables, IPI with glycine betaine PMID:2949137; IPI with glycine betaine PMID:3305496

Further genes annotated to more specific terms (11):
- aceE (pyruvate dehydrogenase E1 component)
- dxs (1-deoxy-D-xylulose-5-phosphate synthase)
- gcl (glyoxylate carboligase)
- ilvB (acetohydroxy acid synthase I subunit IlvB)
- ilvI (acetolactate synthase/acetohydroxybutanoate synthase, catalytic subunit)
- menD (2-succinyl-5-enolpyruvyl-6-hydroxy-3-cyclohexene-1-carboxylate synthase)
- oxc (oxalyl-CoA decarboxylase)
- poxB (pyruvate oxidase)
- sucA (subunit of E1(0) component of 2-oxoglutarate dehydrogenase)
- thiB (thiamine ABC transporter periplasmic binding protein)
- tktA (transketolase 1)

Identifier: GO:0050997
Synonyms: quaternary amine binding
Parent terms: is a small molecule binding
Child terms with annotated genes: thiamine pyrophosphate binding (11)
